hematopoietic system disease
Homo sapiens, Rat Genome Database disease ontology annotations

A disease of anatomical entity that has material basis in hematopoietic cells.

Identifier: DOID:74
Synonyms: Blood Disease; blood diseases; blood disorder; blood dyscrasia; disease of haematopoietic system; disease of hematopoietic system
Parent terms: is a disease of anatomical entity; is a Hemic and Lymphatic Diseases
Child terms with annotated genes: Kabuki syndrome (8); pancytopenia (43); blood coagulation disease (568); anemia (609); Rh isoimmunization (1); blood group incompatibility (1); bone marrow disease (496); blood protein disease (322); polycythemia (34); BOCKENHEIMER SYNDROME (1); Familial Macrocytosis (1); Transfusion Reaction (1); Elevated Adenosine Triphosphate of Erythrocytes (1); polyagglutination (4); Hematologic Neoplasms (6125); acanthocytosis (5); leukocyte disease (569)
Further genes annotated only to more specific terms: 6643
Evidence codes: EXP inferred from experiment; IAGP association of genotype and phenotype; IEP expression pattern; ISO sequence orthology

Genes annotated directly (15):
- ALAD (aminolevulinate dehydratase): EXP from CTD PMID:24631795
- BCL2L1 (BCL2 like 1): severity, IEP PMID:12111784
- BRCA2 (BRCA2 DNA repair associated): ISO PMID:16859999
- FAS (Fas cell surface death receptor): EXP from CTD PMID:15877736
- GAR1 (GAR1 ribonucleoprotein): EXP from CTD PMID:22299032
- GSTP1 (glutathione S-transferase pi 1): susceptibility, IAGP PMID:18540691
- HOXD13 (homeobox D13): EXP from CTD PMID:39788167
- IGF2BP1 (insulin like growth factor 2 mRNA binding protein 1): EXP from CTD PMID:38866309
- KLF1 (KLF transcription factor 1): EXP from CTD PMID:20676099
- MTHFR (methylenetetrahydrofolate reductase): EXP from CTD PMID:19159907
- MTR (5-methyltetrahydrofolate-homocysteine methyltransferase): EXP from CTD PMID:19159907
- NUP98 (nucleoporin 98 and 96 precursor): EXP from CTD PMID:39788167
- SERPINE1 (serpin family E member 1): treatment, ISO PMID:20539915
- SLC4A1 (solute carrier family 4 member 1 (Diego blood group)): EXP from CTD PMID:8343110
- XK (X-linked Kx blood group antigen, Kell and VPS13A binding protein): EXP from CTD PMID:8004674; IAGP PMID:8004674

Shown not to apply (1):
- UGT1A1 (UDP glucuronosyltransferase family 1 member A1)
